Kinase: SRC (SRC proto-oncogene, non-receptor tyrosine kinase)
Organism: Homo sapiens
Source: KEA3, BioGRID 2021 library
Content: binding partners from BioGRID

Interacting proteins (393):
ABCE1, ABL1, ACBD7, ACTA1, ACTN4, ADAM15, ADRB2, ADRB3, AFAP1L2, AGAP1, AIMP1, AKAP12, AKT1, ALDOB, ALK, ALOXE3, ANLN, ANXA7, APP, AQR, AR, ARHGAP1, ARHGAP17, ARHGAP32, ARRB1,
ARRB2, ASAP1, ASAP2, ATG9A, ATXN2, AXL, BAAT, BCAR1, BCCIP, BMX, BRAF, C1QL4, CA3, CAD, CASP8, CAV1, CAV2, CBL, CBLC, CBLL1, CCAR2, CCDC180, CCDC8, CCNA1, CCNL2,
CD44, CD46, CDC25A, CDC37, CDCP1, CDH1, CDK1, CDKN1B, CEACAM21, CFL1, CHD4, CHEK1, CHUK, CLTC, COASY, CORO7, COX6B1, CREBBP, CRK, CRMP1, CSF1R, CSK, CSNK2A1, CSNK2A3, CSNK2B,
CTNNB1, CTNND1, CTSV, CTTN, CYP2S1, DAB2, DAG1, DDR2, DDX4, DHX57, DNM1, DNM2, DOCK1, DOK1, DOK2, EDNRA, EFNA5, EFNB1, EFS, EGFR, EGLN1, ELOB, EMD, ENO1, EP300,
EPHA3, EPHA4, EPHB2, EPOR, EPS8, ERBB2, ERBB3, ERBB4, ERRFI1, ESR1, ESR2, EVL, FANCC, FAS, FASLG, FBP2, FBXO5, FERMT2, FGFR1, FGFR2, FGFR4, FHL1, FLNA, FLT3, FMO5,
FSD1, FYN, FYTTD1, FZR1, GAB1, GAB2, GAB3, GALNT12, GLRX3, GP1BA, GPX1, GRB10, GRB2, GRIN2A, GRK2, GRM1, GSN, HADHA, HCK, HCN2, HDAC3, HDLBP, HEMGN, HIF1A, HNRNPA0,
HNRNPA1, HNRNPA1L2, HNRNPC, HNRNPK, HNRNPL, HOXB5, HRAS, HSP90AA1, HSP90AB1, HSPA1A, HSPA4, HSPA5, HSPA8, HSPA9, HSPH1, IFNGR1, IGF1R, IKBKB, IKBKG, IL10RB, IL1R1, IL36RN, INS, IQGAP1, ISG20,
ITGB3, ITK, JAK2, KARS1, KCNA4, KCNA5, KCNB1, KCND3, KDR, KHDRBS1, KIF14, KIFAP3, KIT, KRAS, KRT10, LARP4, LATS1, LATS2, LNX1, LOC102724594, LRP1, LRRC59, LYN, MAP1LC3B, MAP2,
MAP2K1, MAPK1, MAPK3, MAPK8IP3, MAPRE1, MAPT, MATK, MAVS, MCM7, MDM2, MED21, MED28, MET, MICAL1, MPZL1, MRPS14, MRPS15, MRPS22, MRPS33, MRPS7, MT-ND2, MUC1, MYLK, NANS, NCOA6,
NCSTN, NDFIP2, NEDD4, NFKBIA, NLRP3, NR1I3, NR3C1, NRAS, NTRK1, OSTF1, OTULINL, P2RY2, PABPC1, PABPC3, PABPC4, PAG1, PAK2, PBK, PCBP2, PCBP3, PCDHGC3, PDCD6IP, PDE4D, PDE6G, PDGFRB,
PDIK1L, PECAM1, PELP1, PGR, PHF1, PHF19, PHLDA2, PIK3R1, PIK3R3, PIP5K1C, PKD1, PLCG1, PLD1, PLD2, PLSCR1, POLR2A, POLR2B, POLR2C, POLR2D, POLR2E, POLR2F, POLR2G, POLR2H, POLR2I, POLR2J,
POLR2K, POLR2L, PPARGC1B, PPP2CB, PRDM1, PRDM2, PRKCZ, PROM1, PRSS8, PRUNE2, PSMB9, PTGER2, PTGER4, PTGS2, PTK2, PTK2B, PTPN1, PTPN11, PTPN2, PTPN21, PTPN6, PTPRA, PTPRC, PXN, RAC1,
RACK1, RAF1, RANBP9, RARA, RASA1, RASGRF1, RET, RGS16, RIGI, RORC, RPL10, RPLP2, RPS27, RPS6KA3, RPS6KB1, RPS6KB2, RXRA, S100B, S1PR1, S1PR2, SH2D2A, SH3BP1, SH3BP2, SH3KBP1, SH3PXD2A,
SHB, SHC1, SKAP1, SKAP2, SLC25A3, SLC25A41, SLC25A6, SLC29A1, SLC9A2, SMARCA1, SMARCA5, SNCA, SORBS1, SPHK1, SPRR2A, SRC, SRCIN1, SRPK2, STAT1, STAT3, STUB1, STX17, SYK, SYN1, TAMALIN,
TBK1, THRB, TLN1, TLR4, TLR9, TMEM185A, TMEM220, TMPO, TMSB10, TNFAIP3, TNFRSF1A, TNFSF11, TNK2, TOM1L1, TP53, TPM3, TPM4, TRAF1, TRAF3, TRAF6, TRIM15, TRIM25, TRIM28, TRIM50, TRIM7,
TRIP6, TRMO, TRPC6, TRPV4, TUBA1B, TUBA4A, TUBB, TYRO3, USP7, USP8, VDAC3, VDR, WAS, WASL, XPA, YTHDC1, ZNF189, ZNF658B
